# Noonan syndrome 9

Organism: Caenorhabditis elegans
Source: Alliance of Genome Resources disease annotations
Evidence codes: IEA electronic annotation

A Noonan syndrome that has material basis in heterozygous mutation in the SOS2 gene on chromosome 14q21.

Associated genes (1):
- sos-1 (Son of sevenless homolog): implicated via orthology, IEA based on SOS2 (Hsa)

Identifier: DOID:0060587
Synonyms: NS9; SOS2-RELATED CONDITION
Parent terms: is a autosomal dominant disease; is a Noonan syndrome
